Organism: Caenorhabditis elegans
Source: WormEnrichr library GO Molecular Function 2018
Set type: genes annotated to a Gene Ontology molecular function

Genes (21):
- chl-1 (ATP-dependent DNA helicase chl-1)
- dna-2 (DNA replication ATP-dependent helicase/nuclease DNA2)
- dog-1 (Helicase ATP-binding domain-containing protein)
- gtf-2H1 (BSD domain-containing protein)
- gtf-2H3 (General transcription factor IIH subunit 3)
- him-14 (MutS protein homolog him-14)
- him-6 (RecQ-like DNA helicase blm-1)
- msh-2 (DNA mismatch repair proteins mutS family domain-containing protein)
- msh-5 (MutS protein homolog 5)
- msh-6 (DNA mismatch repair protein)
- pbrm-1 (Bromo domain-containing protein;HMG box domain-containing protein)
- rad-50 (DNA repair protein rad-50;Zinc-hook domain-containing protein)
- rad-51 (DNA repair protein RAD51 homolog)
- rha-1 (ATP-dependent RNA helicase A;RNA helicase)
- rtel-1 (Regulator of telomere elongation helicase 1 homolog)
- ruvb-1 (RuvB-like 1)
- ruvb-2 (RuvB-like 2)
- smrc-1 (SWI/SNF-related matrix-associated actin-dependent regulator of chromatin subfamily A-like protein 1 homolog)
- xpb-1 (General transcription and DNA repair factor IIH helicase/translocase subunit XPB)
- xpd-1 (General transcription and DNA repair factor IIH helicase subunit XPD)
- ythc-2 (putative ATP-dependent RNA helicase spindle-E)

Set: DNA-dependent ATPase activity (GO:0008094)
